Organism: Homo sapiens
Source: Harmonizome dataset PFOCR Pathway Figure Associations 2023
Set type: pathway

Genes (12):
CLPP, MATK, PC, RPL14, RPL22, RPL36, RPS11, RPS15, RPS18, RPS19, RPS7, RPS8

Set: PMC3195753__F3
Comparative analysis of plastid transcriptomes in cucumber (Pathway Figure Optical Character Recognition, )
Study: PMC3195753
Link: https://pfocr.wikipathways.org/figures/PMC3195753__F3.html
